# regulation of L-ascorbic acid biosynthetic process

Organism: Arabidopsis thaliana
Source: Gene Ontology annotations
Aspect: biological process
Evidence codes: IDA direct assay; IEP expression pattern; IMP mutant phenotype; IPI physical interaction

Any process that modulates the frequency, rate or extent of L-ascorbic acid biosynthetic process.

Genes annotated directly (6):
- ABI4 (Integrase-type DNA-binding superfamily protein): acts upstream of or within, IDA PMID:30723177
- AT1G74910 (ADP-glucose pyrophosphorylase family protein): acts upstream of or within, IMP PMID:26672069
- AT2G04650 (ADP-glucose pyrophosphorylase family protein): acts upstream of or within, IMP PMID:26672069
- AT2G41090 (Calcium-binding EF-hand family protein): acts upstream of or within, IPI with PMM PMID:26315131
- CSN5B (COP9-signalosome 5B): acts upstream of or within, IMP PMID:23424245
- EIN3 (Ethylene insensitive 3 family protein): acts upstream of or within, IEP PMID:30723177

Further genes annotated to more specific terms (1):
AMR1

Identifier: GO:2000082
Synonyms: regulation of ascorbate biosynthesis; regulation of ascorbate biosynthetic process; regulation of L-ascorbic acid anabolism; regulation of L-ascorbic acid biosynthesis; regulation of L-ascorbic acid formation; regulation of L-ascorbic acid synthesis
Parent terms: is a regulation of ketone metabolic process; is a regulation of vitamin metabolic process; is a regulation of carbohydrate biosynthetic process
Regulates: regulates L-ascorbic acid biosynthetic process
Child terms with annotated genes: negative regulation of L-ascorbic acid biosynthetic process (1)
